Organism: Mus musculus
Source: Rat Genome Database disease ontology annotations
Further genes annotated only to more specific terms: 14341
Evidence codes: EXP inferred from experiment; IMP mutant phenotype; ISO sequence orthology

Genes annotated directly (173):
- Gm20348: ISO from CTD PMID:21489049
- Pgam1: ISO from CTD PMID:16316942
- S100a6 (S100 calcium binding protein A6 (calcyclin)): ISO from CTD PMID:16316942
- Csn2: ISO from CTD PMID:16316942
- Ep300: ISO from ClinVar PMID:15706485
- Tmem37: ISO from CTD PMID:21489049
- Vhl: ISO from CTD PMID:16061637
- Ccnd1: ISO from CTD PMID:12376462
- Cdk4: ISO from CTD PMID:12376462
- Plaur: ISO from CTD PMID:15302576
- Scd2: ISO from CTD PMID:12376462
- Stmn1: ISO from CTD PMID:12376462
- mt-Co1: ISO from CTD PMID:12376462
- Scd1: ISO PMID:12419843
- Tpm3: ISO from CTD PMID:12376462
- Sox9: ISO from CTD PMID:16316942
- Rbp4: ISO from CTD PMID:16316942
- Xdh: ISO from CTD PMID:12376462
- Otof: ISO from ClinVar PMID:25741868
- Eno1: ISO from CTD PMID:12376462
- Des: ISO from CTD PMID:12376462
- Dbi (diazepam binding inhibitor): ISO from CTD PMID:12376462
- Efemp1 (epidermal growth factor-containing fibulin-like extracellular matrix protein 1): ISO from CTD PMID:12376462
- Tubb2b: ISO from CTD PMID:12376462
- Dusp6: ISO from CTD PMID:16316942
- Gstt1: ISO from CTD PMID:20663906
- Met (met proto-oncogene, receptor tyrosine kinase): ISO from CTD PMID:20661229
- Il6st: ISO from CTD PMID:12606953
- Mrc2: ISO from CTD PMID:16316942
- Ephx1: ISO from CTD PMID:12376462
- Bcl2: ISO from CTD PMID:10426811
- Gss: ISO from CTD PMID:12376462
- Ly96: ISO from CTD PMID:22180778
- Insig1: ISO from CTD PMID:12376462
- Snrpd3: ISO from CTD PMID:16316942
- Adcy5: ISO from CTD PMID:12376462
- Ggt1: ISO from CTD PMID:12376462
- Cdh1: ISO from CTD PMID:16316942
- Ucp2: ISO from CTD PMID:16316942
- Epcam: ISO from CTD PMID:16316942
- Stat5a: ISO from CTD PMID:12376462
- Fn1: ISO from CTD PMID:12376462
- Lpl: ISO from CTD PMID:12376462
- Fabp4: ISO from CTD PMID:16316942
- Trp63: ISO from CTD PMID:23271742
- Mgp: ISO from CTD PMID:12376462
- Prdx2: ISO from CTD PMID:16316942
- Fhit: ISO from CTD PMID:16061637
- Rpl3: ISO from CTD PMID:16316942
- Tgfbr2: ISO from CTD PMID:10789724
- Tymp: ISO from CTD PMID:11103787
- Tlr4: ISO from CTD PMID:22180778
- Rb1: ISO from CTD PMID:14522882
- Rasgrf2: ISO from CTD PMID:12606953
- Acsl1: ISO from CTD PMID:16316942
- Egfr: ISO from CTD PMID:15302576
- Hif1a: ISO from CTD PMID:19808899
- Prlr: ISO from CTD PMID:16316942
- Actg1: ISO from CTD PMID:16316942
- Slc12a2: ISO from CTD PMID:12376462
- Rhoa: ISO from CTD PMID:24816255
- Stat3: ISO from CTD PMID:16316942
- Trp53: ISO from CTD PMID:17450239
- Eef1a1 (eukaryotic translation elongation factor 1 alpha 1): ISO from CTD PMID:12376462
- S1pr1: ISO from CTD PMID:12376462
- Ptgs2: ISO from CTD PMID:10485483
- Mif: ISO from CTD PMID:12376462
- Thrsp: ISO from CTD PMID:16316942
- Cdc42 (cell division cycle 42): ISO from CTD PMID:16316942
- Id3 (inhibitor of DNA binding 3): ISO from CTD PMID:12376462
- Rasa1: ISO from CTD PMID:12606953
- Lsr: ISO from CTD PMID:12376462
- Trf: ISO from CTD PMID:16316942
- Ywhaz: ISO from CTD PMID:12376462
- Ndn (necdin, MAGE family member): ISO from CTD PMID:21489049
- Ptgs1: ISO from CTD PMID:12189197
- Ezr: ISO from CTD PMID:12376462
- Gatm: ISO from CTD PMID:16316942
- Sod2: ISO from CTD PMID:10853026
- Capzb: ISO from CTD PMID:16316942
- Gda: ISO from CTD PMID:12376462
- Spint2: ISO from CTD PMID:16316942
- Gstp1 (glutathione S-transferase, pi 1): ISO from CTD PMID:11196146
- Aqp1: ISO from CTD PMID:12376462
- Furin (furin, paired basic amino acid cleaving enzyme): ISO from CTD PMID:12376462
- Bcl2l1: ISO from CTD PMID:10426811
- Col5a1: ISO from CTD PMID:12376462
- Ube2i: ISO from CTD PMID:16316942
- Kitl: ISO from CTD PMID:16316942
- Psme1: ISO from CTD PMID:16316942
- Krt71: ISO from CTD PMID:16316942
- Cask: ISO from CTD PMID:12376462
- Ackr3: ISO from CTD PMID:22180778
- Padi4: ISO from CTD PMID:12376462
- Cds1: ISO from CTD PMID:16316942
- Pgr: ISO from CTD PMID:15637090
- Psma4: ISO from CTD PMID:16316942
- Actn4: ISO from CTD PMID:12376462
- Pten: ISO from CTD PMID:9326929
- Rps14: ISO from CTD PMID:16316942
- Atp7b: ISO from CTD PMID:11802810
- Vamp8: ISO from CTD PMID:16316942
- Tle4 (transducin-like enhancer of split 4): ISO from CTD PMID:12376462
- Anxa1: ISO from CTD PMID:12376462
- Angptl4: ISO from CTD PMID:21489049
- Brca1: ISO from CTD PMID:12203372
- Gata3: ISO from CTD PMID:16316942
- Gnai2: ISO from CTD PMID:16316942
- Actb: ISO from CTD PMID:16316942
- Scarb1: ISO from CTD PMID:12376462
- Atp5if1: ISO from CTD PMID:12376462
- Mpzl1: ISO from CTD PMID:16316942
- Ptn (pleiotrophin): ISO from CTD PMID:16316942
- Glycam1: ISO from CTD PMID:16316942
- Hba-a1: ISO from CTD PMID:12376462
- Tsc22d1: ISO from CTD PMID:16316942
- Ptbp1: ISO from CTD PMID:12376462
- Kras: ISO from CTD PMID:10545420
- Ran: ISO from CTD PMID:12376462
- Wap: EXP from CTD PMID:16316942
- Uri1 (URI1, prefoldin-like chaperone): ISO from CTD PMID:21397856
- Cdkn1a: IMP PMID:10430900
- Lgals7: ISO from CTD PMID:16316942
- Pik3r1: ISO from CTD PMID:12606953
- Anxa4: ISO from CTD PMID:16316942
- Cnn3 (calponin 3, acidic): ISO from CTD PMID:12376462
- Oxt: ISO from CTD PMID:8647655
- Abcb1a: ISO from CTD PMID:21332314
- G0s2: ISO from CTD PMID:16316942
- H3f3b: EXP from CTD PMID:16316942
- Csf3: ISO from CTD PMID:9018096
- Hpgd: treatment, ISO PMID:18058808
- Ccnh: ISO from CTD PMID:12606953
- Krt5: ISO from CTD PMID:12376462
- Lin7a: ISO from CTD PMID:12376462
- Esr2 (estrogen receptor 2 (beta)): ISO from CTD PMID:15637090
- Kyat1: ISO from CTD PMID:20663906
- Pkm: ISO from CTD PMID:16316942
- Phb1: ISO from CTD PMID:12376462
- Pebp1: ISO from CTD PMID:12376462
- Basp1: ISO from CTD PMID:12376462
- Dnmt3b (DNA methyltransferase 3B): ISO from CTD PMID:21458988
- Tgfb1: ISO from CTD PMID:12417722
- Egr1: disease progression, IMP PMID:19200397
- Csn3: ISO from CTD PMID:16316942
- Srsf2: ISO from CTD PMID:16316942
- Ppara (peroxisome proliferator activated receptor alpha): ISO from CTD PMID:11137312
- Selenop: ISO from CTD PMID:12376462
- Mertk: ISO from CTD PMID:19028587
- Hras (Hras proto-oncogene, GTPase): ISO from CTD PMID:8185828
- Dnmt1: ISO from CTD PMID:21458988
- Esr1 (estrogen receptor 1 (alpha)): ISO from CTD PMID:15637090
- Nsmf: ISO from CTD PMID:12376462
- Tkt: ISO from CTD PMID:12376462
- Mdh2: ISO from CTD PMID:12376462
- Sncg: ISO from CTD PMID:16316942
- Tshr: ISO from CTD PMID:9062474
- Pdgfa: ISO from CTD PMID:12376462
- Trps1: ISO from CTD PMID:16316942
- Csf2: ISO from CTD PMID:11605069
- Myc: ISO from CTD PMID:2228319
- Rcn1: ISO from CTD PMID:16316942
- Rpl6: ISO from CTD PMID:12376462
- Eif5a: ISO from CTD PMID:16316942
- Plk2: ISO from CTD PMID:12376462
- Hnrnpa1: ISO from CTD PMID:16316942
- Rbp1: ISO from CTD PMID:12376462
- Alcam: ISO from CTD PMID:16316942
- Tfap2e: ISO from ClinVar PMID:25741868
- Slc25a10: ISO from CTD PMID:12376462
- Coro1a: ISO from CTD PMID:21489049
- Id4: ISO from CTD PMID:14633621
- Sgk1: ISO from CTD PMID:16316942

Disease: carcinoma
A cell type cancer that has material basis in abnormally proliferating cells derives from epithelial cells.
Identifier: DOID:305
Synonyms: anaplastic carcinoma; anaplastic carcinomas; Carcinomas; Carcinomatoses; Carcinomatosis; epithelial cancer
Parent terms: is a cell type cancer; is a Glandular and Epithelial Neoplasms
Child terms with annotated genes: small cell carcinoma (106); salivary gland carcinoma (5); gastrointestinal carcinoma (4); NUT midline carcinoma (1); colorectal carcinoma (3183); adenoid cystic carcinoma (113); tongue carcinoma (1); prostate carcinoma (146); esophageal carcinoma (238); vulva carcinoma (4); colon carcinoma (3137); parathyroid carcinoma (1); head and neck carcinoma (1949); squamous cell carcinoma (3610); peritoneal carcinoma (2); neuroendocrine carcinoma (101); ovary epithelial cancer (11080); glottis carcinoma (1); laryngeal carcinoma (33); transitional cell carcinoma (124); endometrial carcinoma (8072); cervix carcinoma (45); adenocarcinoma (13900); papillary carcinoma (12); embryonal carcinoma (36); skin carcinoma (172); breast carcinoma (314); bronchus carcinoma (2288); lung carcinoma (2297); adrenal carcinoma (1); thyroid gland carcinoma (8316); ovarian carcinoma (11072); bladder carcinoma (11); sarcomatoid carcinoma (2); renal carcinoma (6464); mucoepidermoid carcinoma (4); large cell carcinoma (10); bile duct carcinoma (2337); pancreatic carcinoma (1071); small intestine carcinoma (6); anal carcinoma (2); nasal cavity carcinoma (4); gallbladder carcinoma (21); Ehrlich tumor carcinoma (3); retinal hemangioblastoma (2); stomach carcinoma (98); choroid plexus carcinoma (5); malignant cystadenoma (11043); cerebellar angioblastoma (1); liver carcinoma (5219); in situ carcinoma (148); Adult Pancreatic Cancer (1); Carcinoma, Lewis Lung (11); Familial Pancreatic Carcinoma (1108); nasopharynx carcinoma (67)
